Organism: Rattus norvegicus
Source: Rat Genome Database disease ontology annotations
Evidence codes: ISO sequence orthology

Genes annotated directly (1):
- Sirt3 (sirtuin 3): ISO from CTD PMID:36800006

Further genes annotated to more specific terms (5):
- Camk2a (calcium/calmodulin-dependent protein kinase II alpha)
- Camk2b (calcium/calmodulin-dependent protein kinase II beta)
- Cat (catalase)
- Gsk3b (glycogen synthase kinase 3 beta)
- Trmu (tRNA mitochondrial 2-thiouridylase)

Disease: drug-induced hearing loss
A nonsyndromic deafness that is characterized by cochlear or vestibular dysfunction resulting in loss of hearing caused by drug ototoxicity.
Identifier: DOID:0070310
Synonyms: ototoxicity
Parent terms: is a nonsyndromic deafness
Child terms with annotated genes: aminoglycoside-induced deafness (1); Hearing Loss, Cisplatin-Induced (4)
